Spleen Male 30-39
Homo sapiens, Enrichr library GTEx Tissues V8 2023

Set type: genes expressed above or below average in a tissue or tissue sample
Resource: https://gtexportal.org/home/

Up-regulated or higher (100):
- ACKR5 (atypical chemokine receptor 5)
- ANXA2R (annexin A2 receptor)
- BANK1 (B cell scaffold protein with ankyrin repeats 1)
- BLK (BLK proto-oncogene, Src family tyrosine kinase)
- BTN3A1 (butyrophilin subfamily 3 member A1)
- C1QA (complement C1q A chain)
- C1QB (complement C1q B chain)
- C1QC (complement C1q C chain)
- CABP4 (calcium binding protein 4)
- CARD9 (caspase recruitment domain family member 9)
- CASP10 (caspase 10)
- CCL24 (C-C motif chemokine ligand 24)
- CCM2L (CCM2 like scaffold protein)
- CD163L1 (CD163 molecule like 1)
- CD180 (CD180 molecule)
- CD19 (CD19 molecule)
- CD1C (CD1c molecule)
- CD1D (CD1d molecule)
- CD22 (CD22 molecule)
- CD4 (CD4 molecule)
- CD5L (CD5 molecule like)
- CD72 (CD72 molecule)
- CD79B (CD79b molecule)
- CDCP2 (CUB domain containing protein 2)
- CERKL (CERK like autophagy regulator)
- CETP (cholesteryl ester transfer protein)
- CNR2 (cannabinoid receptor 2)
- CPLX3 (complexin 3)
- CR2 (complement C3d receptor 2)
- CRIPTO (cripto, EGF-CFC family member)
- CSF1R (colony stimulating factor 1 receptor)
- CXCL13 (C-X-C motif chemokine ligand 13)
- CXCL6 (C-X-C motif chemokine ligand 6)
- CXCR5 (C-X-C motif chemokine receptor 5)
- DNASE1L3 (deoxyribonuclease 1L3)
- EMID1 (EMI domain containing 1)
- EXOC3L1 (exocyst complex component 3 like 1)
- FCMR (Fc mu receptor)
- FCRL1 (Fc receptor like 1)
- FCRL2 (Fc receptor like 2)
- FCRL3 (Fc receptor like 3)
- FGD2 (FYVE, RhoGEF and PH domain containing 2)
- FHOD1 (formin homology 2 domain containing 1)
- FLI1 (Fli-1 proto-oncogene, ETS transcription factor)
- GAB3 (GRB2 associated binding protein 3)
- GDPD2 (glycerophosphodiester phosphodiesterase domain containing 2)
- GDPD5 (glycerophosphodiester phosphodiesterase domain containing 5)
- GPR142 (G protein-coupled receptor 142)
- GRAP (GRB2 related adaptor protein)
- HLA-DOB (major histocompatibility complex, class II, DO beta)
- HMOX1 (heme oxygenase 1)
- HYAL1 (hyaluronidase 1)
- HYAL2 (hyaluronidase 2)
- IL10RA (interleukin 10 receptor subunit alpha)
- IL24 (interleukin 24)
- IRF8 (interferon regulatory factor 8)
- ITGAD (integrin subunit alpha D)
- KAZALD1 (Kazal type serine peptidase inhibitor domain 1)
- LILRA4 (leukocyte immunoglobulin like receptor A4)
- LILRB5 (leukocyte immunoglobulin like receptor B5)
- LRTM1 (leucine rich repeat transmembrane protein 1)
- LTB (lymphotoxin beta)
- MPEG1 (macrophage expressed 1)
- MS4A7 (membrane spanning 4-domains A7)
- MZB1 (marginal zone B and B1 cell specific protein)
- NLRC3 (NLR family CARD domain containing 3)
- NOS3 (nitric oxide synthase 3)
- NOX5 (NADPH oxidase 5)
- NPY1R (neuropeptide Y receptor Y1)
- NR5A1 (nuclear receptor subfamily 5 group A member 1)
- NTN4 (netrin 4)
- OR5AK2 (olfactory receptor family 5 subfamily AK member 2)
- OR9G4 (olfactory receptor family 9 subfamily G member 4)
- P2RX5 (purinergic receptor P2X 5)
- P2RY6 (pyrimidinergic receptor P2Y6)
- PARP15 (poly(ADP-ribose) polymerase family member 15)
- PARVG (parvin gamma)
- PDE6G (phosphodiesterase 6G)
- PDLIM2 (PDZ and LIM domain 2)
- PITPNM3 (PITPNM family member 3)
- PRR5 (proline rich 5)
- PSTPIP2 (proline-serine-threonine phosphatase interacting protein 2)
- RENBP (renin binding protein)
- SCN11A (sodium voltage-gated channel alpha subunit 11)
- SEMA3D (semaphorin 3D)
- SIGLEC12 (sialic acid binding Ig like lectin 12)
- SLC9A5 (solute carrier family 9 member A5)
- SP140L (SP140 like nuclear body protein)
- SPIC (Spi-C transcription factor)
- STAB1 (stabilin 1)
- STAB2 (stabilin 2)
- TLX1 (T cell leukemia homeobox 1)
- TMC8 (transmembrane channel like 8)
- TMEM156 (transmembrane protein 156)
- TMEM26 (transmembrane protein 26)
- TNFRSF13C (TNF receptor superfamily member 13C)
- TRAPPC3L (trafficking protein particle complex subunit 3L)
- TTC24 (tetratricopeptide repeat domain 24)
- TXK (TXK tyrosine kinase)
- VCAM1 (vascular cell adhesion molecule 1)
